Term: cardiac muscle
Species: Sus scrofa
Database: TISSUES (Jensen lab), knowledge channel; confidence from 1 to 5
Description: The principal muscle tissue of the vertebrate heart made up of striated fibers that appear to be separated from each other under the electron microscope but that function in long-term rhythmic contraction as if in protoplasmic continuity.
Identifier: BTO:0000199
Parent terms: is a muscle; part of heart; part of vertebrate muscular system
Child terms with annotated genes: myocardium (1)
Aspect: BrendaTissueOBO

Genes annotated directly: confidence 4, UniProtKB-RC (4):
- GOT1 (glutamic-oxaloacetic transaminase 1)
- GOT2 (glutamic-oxaloacetic transaminase 2)
- S100A11 (S100 calcium binding protein A11)
- TNNC1 (troponin C1, slow skeletal and cardiac type)

Further genes annotated to more specific terms (1):
PKIA
